DYRK2 (dual specificity tyrosine phosphorylation regulated kinase 2)
Homo sapiens, KEA3, Cheng.KSIN library

Content: kinase-substrate interactions compiled by Cheng and colleagues

Substrates (54):
- ATF2 (activating transcription factor 2)
- BAX (BCL2 associated X, apoptosis regulator)
- CAMKK1 (calcium/calmodulin dependent protein kinase kinase 1)
- CARHSP1 (calcium regulated heat stable protein 1)
- CBL (Cbl proto-oncogene)
- CBX1 (chromobox 1)
- CDK6 (cyclin dependent kinase 6)
- CRMP1 (collapsin response mediator protein 1)
- CSDC2 (cold shock domain containing C2)
- DAZAP1 (DAZ associated protein 1)
- DNMT3A (DNA methyltransferase 3 alpha)
- DPYSL2 (dihydropyrimidinase like 2)
- DPYSL3 (dihydropyrimidinase like 3)
- EIF4EBP1 (eukaryotic translation initiation factor 4E binding protein 1)
- ETS1 (ETS proto-oncogene 1, transcription factor)
- FAM110A (family with sequence similarity 110 member A)
- H3-3A (H3.3 histone A)
- HIRIP3 (HIRA interacting protein 3)
- HLCS (holocarboxylase synthetase)
- HSF1 (heat shock transcription factor 1)
- KATNA1 (katanin catalytic subunit A1)
- KCNIP2 (potassium voltage-gated channel interacting protein 2)
- LARP6 (La ribonucleoprotein 6, translational regulator)
- MAPT (microtubule associated protein tau)
- MBNL3 (muscleblind like splicing regulator 3)
- MCM7 (minichromosome maintenance complex component 7)
- MDM2 (MDM2 proto-oncogene)
- METTL3 (methyltransferase 3, N6-adenosine-methyltransferase complex catalytic subunit)
- NRBP1 (nuclear receptor binding protein 1)
- NUDT4 (nudix hydrolase 4)
- PARK7 (Parkinsonism associated deglycase)
- PAXBP1 (PAX3 and PAX7 binding protein 1)
- PCBD1 (pterin-4 alpha-carbinolamine dehydratase 1)
- PPP1R8 (protein phosphatase 1 regulatory subunit 8)
- PSMA6 (proteasome 20S subunit alpha 6)
- RCC1 (regulator of chromosome condensation 1)
- RGCC (regulator of cell cycle)
- RUVBL2 (RuvB like AAA ATPase 2)
- S100A11 (S100 calcium binding protein A11)
- SIAH2 (siah E3 ubiquitin protein ligase 2)
- SMAD4 (SMAD family member 4)
- SMAD7 (SMAD family member 7)
- SMPX (small muscle protein X-linked)
- SRXN1 (sulfiredoxin 1)
- TBC1D22A (TBC1 domain family member 22A)
- TP53 (tumor protein p53)
- TRIM24 (tripartite motif containing 24)
- TRIM26 (tripartite motif containing 26)
- TULP3 (TUB like protein 3)
- UBE2I (ubiquitin conjugating enzyme E2 I)
- VHL (von Hippel-Lindau tumor suppressor)
- XPO1 (exportin 1)
- YWHAH (tyrosine 3-monooxygenase/tryptophan 5-monooxygenase activation protein eta)
- ZFP36 (ZFP36 zinc finger CCCH-type)
